# 18381418-SuppTable2

Organism: Homo sapiens
Source: Harmonizome dataset GeneSigDB Published Gene Signatures
Set type: PubMedID
Association: gene-PubMedID associations by PubMedID of publication reporting gene signature
Measurement: association by data aggregation

Genes (22):
HPN, CDKN1A, CTSB, PIM1, CEACAM1, FN1, AR, CLU, MET, KLK3, AMACR, EZH2, IGFBP2, E2F4, MKI67, BCL2, VAV3, INSR, CCNE1, TFF3, ETS1, MTA1

Study: PMID:18381418
Link: http://genesigdb.org/genesigdb/signaturedetail.jsp?signatureId=18381418-SuppTable2
